Gene list: Mononeuritis multiplex
Species: Homo sapiens
Database: Enrichr library Rare Diseases GeneRIF ARCHS4 Predictions
Set type: genes associated with a disease
Resource: https://www.ncbi.nlm.nih.gov/gene/about-generif

Genes (200):
ABCD1, ACOD1, ACSL1, ADA2, ADGRE2, ADORA2A, AMPD3, APOL6, AQP9, ARAP1, ARHGAP31, ARHGEF11, ARHGEF2, ARL8A, ARSA, BCL2A1, BCL3, C1QC, C3AR1, C5AR1, CASP5, CCL3L3, CCR5, CCRL2, CD274,
CD4, CD40, CD68, CEBPB, CHMP4B, CLCF1, CMPK2, CSF3, CTSS, CTSZ, CXCL16, CXCL3, CXCL8, DENND5A, DHX58, DRAM1, EFHD2, EHBP1L1, EHD1, ELF4, ELL, EMILIN2, EPSTI1, FCGRT, FFAR3,
FOSL2, GAA, GAK, GBP1, GBP2, GNAI2, GPR132, GPR84, GRAMD1A, GRINA, GRN, HCAR2, HCK, HELZ2, HLA-E, ICAM1, IER3, IFI35, IFIH1, IFIT2, IFIT3, IFNGR2, IL10, IL10RA, IL15RA,
IL1B, IL1RN, IL27, IL6, IRAK2, IRF1, IRF5, IRF7, IRF9, ITGAX, ITM2B, KDM6B, KMO, LACTB, LAMP1, LAP3, LGALS9, LILRA6, LILRB1, LILRB2, LILRB3, LILRB4, LILRB5, LITAF, LRP1,
LRP10, LYN, MAN2B1, MAP2K3, MAPKAPK2, METRNL, MGAT1, MMP14, MMP19, MOB3C, MSC, MVP, MX2, MYO9B, NCF2, NEURL3, NFKB1, NFKB2, NFKBIE, NINJ1, NIPAL4, NOD2, NUCB1, OASL, OGFR,
OGFRL1, OSCAR, PARP10, PARP12, PARP14, PDCD1LG2, PFKFB3, PIK3AP1, PIK3R5, PILRA, PIM3, PLAUR, PLEKHM2, PLEKHO1, PLEKHO2, PML, PPARD, PPP1R18, PRKCD, PSAP, PTGS2, PTPN1, RAB7B, RELB, RIPK1,
RNF19B, RSAD2, SBNO2, SECTM1, SERPINB2, SIGLEC1, SIGLEC9, SIRPA, SLAMF7, SLC15A3, SLC2A6, SLC43A2, SOCS1, SOCS3, SOD2, SPHK1, SPSB1, SQOR, SRC, STAT2, STAT6, STK40, STX11, SUSD6, TAP1,
TCIRG1, TFE3, THEMIS2, TICAM1, TLN1, TLR2, TLR4, TLR8, TMBIM1, TMEM127, TNF, TNFAIP2, TNFRSF14, TNFRSF1A, TNFRSF1B, TNIP1, TOM1, TPP1, TRAF1, TRIM25, TYMP, UNC93B1, VASP, ZC3H12A, ZNFX1
